Chief cell, Stomach, Gastric Cancer
Homo sapiens, CellMarker 2.0

Papers: Dissecting the Single-Cell Transcriptome Network Underlying Gastric Premalignant Lesions and Early Gastric Cancer. Cell reports 2019 (PMID 31067475) | Mapping the genomic diaspora of gastric cancer. Nature reviews. Cancer 2021 (PMID 34702982)
Tissue: Stomach
Condition: Gastric Cancer

Marker genes (3):
- PGA4 (pepsinogen A4): experiment (PMID 31067475); review (PMID 34702982)
- LIPF (lipase F, gastric type): experiment (PMID 31067475)
- PGA3 (pepsinogen A3): experiment (PMID 31067475); review (PMID 34702982)
